Gene list: regulation of neuron differentiation (GO:0045664)
Species: Danio rerio
Database: FishEnrichr library GO Biological Process 2018
Set type: genes annotated to a Gene Ontology biological process

Genes (44):
- brinp3a
- id1 (inhibitor of DNA binding 1, HLH protein)
- tcf12 (transcription factor 12)
- ndel1b (nudE neurodevelopment protein 1-like 1b)
- fgf3 (fibroblast growth factor 3)
- olig4 (oligodendrocyte transcription factor 4)
- mib1 (MIB E3 ubiquitin protein ligase 1)
- id4 (inhibitor of DNA binding 4)
- gnl3 (G protein nucleolar 3)
- mecp2 (methyl CpG binding protein 2)
- ntf3 (neurotrophin 3)
- id2b (inhibitor of DNA binding 2b)
- glra4a (glycine receptor, alpha 4a)
- ngfa (nerve growth factor a (beta polypeptide))
- rmp64 (ribonuclease MRP subunit p64)
- tcf3a (transcription factor 3a)
- her2 (hairy-related 2)
- zc4h2 (zinc finger, C4H2 domain containing)
- gnl2 (G protein nucleolar 2)
- ascl1b (achaete-scute family bHLH transcription factor 1b)
- glra1 (glycine receptor, alpha 1)
- ndel1a (nudE neurodevelopment protein 1-like 1a)
- id2a (inhibitor of DNA binding 2a)
- ngfb (nerve growth factor b (beta polypeptide))
- prdm1a (PR domain containing 1a, with ZNF domain)
- mosmob (modulator of smoothened b)
- neurog1 (neurogenin 1)
- impact (impact RWD domain protein)
- brinp2 (BMP/retinoic acid inducible neural specific 2)
- appb (amyloid beta precursor protein b)
- hes1 (hes family bHLH transcription factor 1)
- ascl1a (achaete-scute family bHLH transcription factor 1a)
- alk (ALK receptor tyrosine kinase)
- brinp1 (BMP/retinoic acid inducible neural specific 1)
- casz1 (castor zinc finger 1)
- bdnf (brain derived neurotrophic factor)
- tcf3b (transcription factor 3b)
- id3 (inhibitor of DNA binding 3)
- brinp3b (BMP/retinoic acid inducible neural specific 3b)
- akt1 (AKT serine/threonine kinase 1)
- ogg1 (8-oxoguanine DNA glycosylase)
- eftud2 (elongation factor Tu GTP binding domain containing 2)
- mdkb (midkine b)
- lfng (LFNG O-fucosylpeptide 3-beta-N-acetylglucosaminyltransferase)
